PMC3958134-tx400402j Si 004.xlsx-PS up-Unnamed 9
Homo sapiens, Enrichr library Rummagene signatures

Study: PMC3958134
Set type: gene sets mined from supplementary tables of open-access papers
Resource: https://rummagene.com/

Labelled up (155):
ABTB2, ADAM28, AK2, AK4, AK4P3, ANKRD22, ARRB1, ASPHD1, ATP6V0D2, ATRNL1, BAZ1A, BCAR3, BCL11A, BDNF, BMP8A, BMP8B, CACNA1B, CALB2, CASP8, CCNA1, CDA, CDCA7, CDH11, CELF4, CEP126,
CGN, CHP2, CHRM3, CLN8, CLXN, COL11A2, COL23A1, COL6A6, CPED1, CSH1, CSH2, CSHL1, CUZD1, CXCL1, CXCL2, CXCL3, DIRAS2, DNAJC12, DPPA2, DUSP10, EDN1, ENC1, EPB41L4B, ETV5, F2RL1,
FABP3, FABP5, FABP5P3, FGF4, FKBP14, FKBP1A, FKBP1C, FOXG1, FREM1, GABRA2, GADD45A, GFRA1, GH1, GH2, GMFG, GRIA2, HPS3, ID4, IFITM1, IFITM3, JUN, KCNG1, KCNK12, KDM4C, KHK,
KLHL41, LACC1, LAMA4, LCK, LDHA, LDHD, LMF1, LRRC17, LRRC4C, LRRTM1, LZTS1, MAP3K20, MAP3K5, MCL1, MCOLN2, MCOLN3, MCTP2, MEF2C, MIA, MID1IP1, MOXD1, MRO, MTUS1, NAAA, NAV3,
NEDD4L, NLN, NPAS3, OLFM3, P4HA2, PAX3, PGK1, PLAU, PMAIP1, PNLIPRP2, PNP, PPARGC1B, PPP1R3C, PPP3CC, PREX1, PRRG1, RAB17, RAB27A, RARRES2, RASSF3, RFLNB, RFTN2, RGS10, RHOQ, RIPPLY3,
RRS1, S100A10, SCNN1G, SEPTIN4, SEPTIN6, SGIP1, SH3GL2, SLC16A7, SLC31A2, SLC6A6, SOWAHC, SOX10, SOX8, SOX9, STC1, SUSD4, SYNM, SYTL4, TANC2, TCF24, TENM1, TFPI, TMEM64, TNN, TOX2,
UTF1, VASH2, WIPI1, XIRP2, ZDHHC23
